AZITHROMYCIN
Homo sapiens, Harmonizome dataset DGIdb Drug Targets 2026

A macrolide antibiotic useful for the treatment of bacterial infections. (Chemical Entities of Biological Interest Ontology, CHEBI_2955)

Link: https://dgidb.org/results?searchType=drug&searchTerms=AZITHROMYCIN
Set type: drug
Association: protein-drug associations by data aggregation and curation
Measurement: association by data aggregation

Genes (16):
TFPI TAS2R4 XDH ABCC1 NOS1 KCNE2 KCNE1 MLNR ABCB1 MRPL36 RPSA CYP2C9 CYP2C19 CYP1A2 CYP2D6 CYP3A4
